Gene list: PMC10135467__F2
Species: Homo sapiens
Database: Harmonizome dataset PFOCR Pathway Figure Associations 2024
Description: Illustration of the regulatory network of METTL3 in the nervous system (Pathway Figure Optical Character Recognition, )
Study: PMC10135467
Link: https://pfocr.wikipathways.org/figures/PMC10135467__F2.html
Set type: pathway
Association: protein-pathway associations extracted from figures in published literature
Measurement: association by literature curation

Genes (13):
SFRP2, LRP2, FXR2, ARC, NR4A1, SOX2, DLL3, NPAS4, BDNF, EZH2, LOC390937, PRRC2A, TRAF6
